Pathway: Amiloride Action Pathway
Species: Mus musculus
Database: SMPDB, Enrichment Map gene sets
Identifier: SMP0000133
Note: members projected from human orthologs

Genes (27):
- Atp1a1 (ATPase, Na+/K+ transporting, alpha 1 polypeptide)
- Atp1a2 (ATPase, Na+/K+ transporting, alpha 2 polypeptide)
- Atp1a3 (ATPase, Na+/K+ transporting, alpha 3 polypeptide)
- Atp1b1 (ATPase, Na+/K+ transporting, beta 1 polypeptide)
- Atp1b2 (ATPase, Na+/K+ transporting, beta 2 polypeptide)
- Atp1b3 (ATPase, Na+/K+ transporting, beta 3 polypeptide)
- Clcnkb (chloride channel, voltage-sensitive Kb)
- Nr3c2 (nuclear receptor subfamily 3, group C, member 2)
- Scnn1a (sodium channel, nonvoltage-gated 1 alpha)
- Scnn1b (sodium channel, nonvoltage-gated 1 beta)
- Scnn1g (sodium channel, nonvoltage-gated 1 gamma)
- Slc12a1 (solute carrier family 12, member 1)
- Slc12a3 (solute carrier family 12, member 3)
- Slc12a6 (solute carrier family 12, member 6)
- Slc14a2 (solute carrier family 14 (urea transporter), member 2)
- Slc1a1 (solute carrier family 1 (neuronal/epithelial high affinity glutamate transporter, system Xag), member 1)
- Slc22a2 (solute carrier family 22 (organic cation transporter), member 2)
- Slc22a6 (solute carrier family 22 (organic anion transporter), member 6)
- Slc38a4 (solute carrier family 38, member 4)
- Slc3a1 (solute carrier family 3, member 1)
- Slc3a2 (solute carrier family 3 (activators of dibasic and neutral amino acid transport), member 2)
- Slc6a20a (solute carrier family 6 (neurotransmitter transporter), member 20A)
- Slc7a5 (solute carrier family 7 (cationic amino acid transporter, y+ system), member 5)
- Slc7a6 (solute carrier family 7 (cationic amino acid transporter, y+ system), member 6)
- Slc7a7 (solute carrier family 7 (cationic amino acid transporter, y+ system), member 7)
- Slc7a8 (solute carrier family 7 (cationic amino acid transporter, y+ system), member 8)
- Slc7a9 (solute carrier family 7 (cationic amino acid transporter, y+ system), member 9)
